Gene group: Chitinases (CHI)
Species: Homo sapiens
Database: HGNC gene groups
Description: Chitinases (EC 3.2.1.14, chitodextrinase, 1,4-beta-poly-N-acetylglucosaminidase, poly-beta-glucosaminidase, beta-1,4-poly-N-acetyl glucosamidinase, poly glycanohydrolase, (1->4)-2-acetamido-2-deoxy-beta-D-glucan glycanohydrolase) are hydrolytic enzymes that break down glycosidic bonds in chitin.   As chitin is a component of the cell walls of fungi and exoskeletal elements of some animals (including worms and arthropods), chitinases are generally found in organisms that either need to reshape their own chitin or dissolve and digest the chitin of fungi or animals.
Identifier: HGNC group 816
Parent terms: subgroup of Glycoside hydrolase family

Members (7):
CHI3L1, CHI3L2, CHIA, CHID1, CHIT1, CTBS, OVGP1
